microRNA set: Gap junction
Species: Rattus norvegicus
Database: miEAA, KEGG mature

microRNAs (7):
- rno-let-7a-5p
- rno-miR-19b-3p
- rno-miR-143-3p
- rno-miR-290
- rno-miR-1-3p
- rno-miR-34a-3p
- rno-miR-30e-5p
